microRNA set: ether lipid biosynthetic process (GO:0008611)
Species: Mus musculus
Database: miEAA, GO Annotations indirect mature

microRNAs (9):
mmu-miR-10a-5p, mmu-miR-15a-5p, mmu-miR-669e-5p, mmu-miR-10b-5p, mmu-miR-706, mmu-miR-34b-5p, mmu-miR-30e-5p, mmu-miR-339-5p, mmu-miR-431-5p
